# increased cellular glycerol level

Organism: Schizosaccharomyces pombe
Source: PomBase single-locus phenotype annotations

A cell phenotype observed in the vegetative growth phase of the life cycle in which the amount of glycerol measured in a cell is higher than normal.

Genes whose perturbation gives this phenotype (1):
- coq8 (protein kinase COQ8): coq8delta (deletion, Substance quantification) PMID:21818608

Identifier: FYPO:0003381
Synonyms: increased cellular glycerol level during vegetative growth
Parent terms: is a increased level of substance in cell during vegetative growth
